Patau syndrome
Homo sapiens, miEAA, MNDR precursor

microRNAs (546):
hsa-mir-143 hsa-mir-154 hsa-mir-450a-1 hsa-mir-20b hsa-let-7g hsa-mir-516b-2 hsa-mir-520h hsa-mir-511 hsa-mir-569 hsa-mir-24-1 hsa-mir-1227 hsa-mir-1271 hsa-mir-1302-3 hsa-mir-373 hsa-mir-522 hsa-mir-17 hsa-mir-210 hsa-mir-654 hsa-mir-320b-1 hsa-mir-516b-1 hsa-mir-571 hsa-mir-524 hsa-mir-1246 hsa-mir-24-2 hsa-mir-92a-1
hsa-mir-1302-1 hsa-mir-181d hsa-mir-302f hsa-mir-216b hsa-mir-628 hsa-mir-589 hsa-mir-4306 hsa-mir-1302-2 hsa-mir-1202 hsa-mir-378i hsa-mir-513a-1 hsa-mir-369 hsa-mir-1233-1 hsa-mir-519c hsa-mir-874 hsa-mir-1909 hsa-mir-142 hsa-mir-1260a hsa-mir-218-1 hsa-mir-2110 hsa-mir-105-1 hsa-mir-449a hsa-mir-302b hsa-mir-34b hsa-mir-23b
hsa-mir-301b hsa-mir-29b-1 hsa-mir-769 hsa-mir-194-2 hsa-mir-517c hsa-mir-320c-2 hsa-mir-302a hsa-mir-320b-2 hsa-mir-767 hsa-mir-592 hsa-mir-509-3 hsa-mir-23a hsa-mir-92b hsa-mir-212 hsa-mir-518f hsa-mir-92a-2 hsa-mir-938 hsa-mir-298 hsa-mir-1302-5 hsa-mir-577 hsa-mir-497 hsa-mir-374b hsa-mir-216a hsa-mir-204 hsa-mir-425
hsa-mir-450a-2 hsa-mir-514a-2 hsa-mir-202 hsa-mir-33b hsa-mir-376c hsa-mir-708 hsa-mir-542 hsa-mir-598 hsa-mir-621 hsa-mir-1297 hsa-mir-199b hsa-mir-185 hsa-mir-124-2 hsa-mir-655 hsa-mir-652 hsa-mir-487b hsa-mir-130a hsa-mir-218-2 hsa-mir-221 hsa-mir-642b hsa-mir-567 hsa-mir-513a-2 hsa-mir-411 hsa-mir-105-2 hsa-mir-129-1
hsa-mir-3186 hsa-mir-29a hsa-mir-625 hsa-mir-509-1 hsa-mir-362 hsa-mir-151a hsa-mir-127 hsa-mir-612 hsa-mir-325 hsa-mir-9-1 hsa-mir-642a hsa-mir-383 hsa-mir-125b-2 hsa-mir-200a hsa-mir-431 hsa-mir-591 hsa-mir-320d-1 hsa-mir-513b hsa-mir-632 hsa-mir-103b-1 hsa-mir-339 hsa-mir-27a hsa-mir-519b hsa-mir-150 hsa-let-7i
hsa-mir-614 hsa-mir-1827 hsa-mir-205 hsa-mir-376a-2 hsa-mir-182 hsa-mir-1915 hsa-mir-516a-2 hsa-mir-429 hsa-mir-1181 hsa-mir-29c hsa-mir-101-1 hsa-mir-1249 hsa-mir-195 hsa-mir-492 hsa-mir-378g hsa-mir-365a hsa-mir-34a hsa-mir-624 hsa-mir-622 hsa-mir-1258 hsa-mir-550a-1 hsa-mir-1228 hsa-mir-197 hsa-mir-25 hsa-let-7f-2
hsa-mir-3151 hsa-mir-378d-1 hsa-mir-217 hsa-mir-106a hsa-mir-619 hsa-mir-378b hsa-mir-128-2 hsa-mir-660 hsa-mir-340 hsa-mir-640 hsa-mir-1245a hsa-mir-885 hsa-mir-144 hsa-mir-378c hsa-mir-134 hsa-mir-19b-1 hsa-mir-9-2 hsa-mir-513c hsa-mir-18a hsa-mir-9-3 hsa-mir-367 hsa-mir-637 hsa-mir-30a hsa-mir-548a-2 hsa-mir-378f
hsa-mir-103a-1 hsa-let-7c hsa-mir-765 hsa-mir-596 hsa-mir-130b hsa-mir-659 hsa-mir-148b hsa-mir-95 hsa-mir-582 hsa-mir-181a-2 hsa-mir-611 hsa-mir-944 hsa-mir-450b hsa-mir-519a-2 hsa-mir-187 hsa-mir-486-1 hsa-mir-1229 hsa-mir-1299 hsa-mir-449c hsa-mir-18b hsa-mir-3940 hsa-mir-449b hsa-mir-181b-1 hsa-mir-1285-2 hsa-mir-302d
hsa-mir-15a hsa-mir-515-1 hsa-mir-191 hsa-mir-501 hsa-mir-584 hsa-mir-1245b hsa-mir-493 hsa-mir-512-2 hsa-mir-2355 hsa-mir-3179-3 hsa-mir-516a-1 hsa-mir-873 hsa-mir-345 hsa-mir-758 hsa-mir-523 hsa-mir-149 hsa-mir-520b hsa-mir-572 hsa-mir-208a hsa-mir-214 hsa-mir-136 hsa-mir-502 hsa-mir-1302-6 hsa-mir-326 hsa-mir-520a
hsa-mir-148a hsa-mir-575 hsa-mir-500a hsa-mir-135b hsa-mir-518c hsa-mir-520g hsa-mir-574 hsa-let-7a-1 hsa-mir-424 hsa-mir-521-1 hsa-mir-379 hsa-mir-99a hsa-let-7b hsa-mir-662 hsa-mir-433 hsa-mir-512-1 hsa-mir-590 hsa-mir-483 hsa-mir-638 hsa-mir-601 hsa-mir-103a-2 hsa-mir-4257 hsa-mir-331 hsa-mir-423 hsa-mir-211
hsa-mir-147a hsa-mir-518a-1 hsa-mir-129-2 hsa-mir-128-1 hsa-mir-342 hsa-mir-499a hsa-mir-602 hsa-mir-503 hsa-mir-491 hsa-mir-657 hsa-mir-139 hsa-mir-302e hsa-mir-302c hsa-mir-452 hsa-mir-500b hsa-mir-3148 hsa-mir-199a-2 hsa-mir-378a hsa-mir-610 hsa-mir-146b hsa-mir-138-1 hsa-mir-196a-2 hsa-mir-320c-1 hsa-let-7f-1 hsa-mir-718
hsa-mir-329-2 hsa-mir-518e hsa-mir-520f hsa-mir-222 hsa-mir-208b hsa-mir-532 hsa-mir-194-1 hsa-mir-133b hsa-mir-10b hsa-mir-215 hsa-mir-126 hsa-mir-3130-1 hsa-mir-422a hsa-mir-941-3 hsa-mir-935 hsa-mir-31 hsa-mir-552 hsa-mir-451a hsa-mir-320d-2 hsa-mir-593 hsa-mir-646 hsa-mir-504 hsa-mir-409 hsa-mir-152 hsa-mir-30c-1
hsa-mir-193b hsa-mir-378d-2 hsa-mir-1247 hsa-mir-1302-7 hsa-mir-548c hsa-mir-1275 hsa-mir-488 hsa-mir-650 hsa-mir-26a-2 hsa-mir-617 hsa-mir-521-2 hsa-mir-506 hsa-mir-675 hsa-mir-1322 hsa-mir-26b hsa-mir-146a hsa-mir-346 hsa-mir-100 hsa-mir-455 hsa-mir-510 hsa-mir-600 hsa-mir-133a-1 hsa-mir-1231 hsa-mir-124-1 hsa-mir-27b
hsa-mir-526a-2 hsa-mir-377 hsa-mir-635 hsa-mir-135a-2 hsa-mir-499b hsa-mir-539 hsa-mir-661 hsa-let-7a-3 hsa-mir-1290 hsa-mir-1-1 hsa-mir-181c hsa-mir-324 hsa-mir-30c-2 hsa-mir-372 hsa-mir-517a hsa-mir-299 hsa-mir-147b hsa-mir-125b-1 hsa-mir-361 hsa-mir-494 hsa-mir-320a hsa-mir-1302-4 hsa-mir-382 hsa-mir-760 hsa-mir-507
hsa-mir-519a-1 hsa-mir-200c hsa-mir-603 hsa-mir-186 hsa-mir-320e hsa-mir-520c hsa-mir-101-2 hsa-mir-495 hsa-mir-365b hsa-mir-297 hsa-mir-16-2 hsa-mir-381 hsa-mir-448 hsa-mir-122 hsa-mir-376b hsa-mir-300 hsa-mir-192 hsa-mir-744 hsa-mir-384 hsa-mir-519d hsa-mir-99b hsa-mir-140 hsa-mir-7-1 hsa-mir-526b hsa-mir-188
hsa-mir-509-2 hsa-mir-323b hsa-mir-15b hsa-mir-301a hsa-mir-548b hsa-mir-550b-2 hsa-mir-1236 hsa-mir-141 hsa-mir-508 hsa-mir-98 hsa-mir-545 hsa-mir-29b-2 hsa-mir-599 hsa-mir-196a-1 hsa-mir-1234 hsa-mir-489 hsa-mir-514a-1 hsa-mir-1207 hsa-mir-330 hsa-mir-30d hsa-mir-106b hsa-mir-570 hsa-mir-544b hsa-mir-451b hsa-mir-20a
hsa-mir-7-3 hsa-mir-1301 hsa-mir-378e hsa-mir-671 hsa-mir-28 hsa-mir-376a-1 hsa-mir-663b hsa-mir-3179-2 hsa-mir-941-4 hsa-mir-1224 hsa-mir-151b hsa-mir-374a hsa-mir-1296 hsa-mir-933 hsa-mir-648 hsa-mir-1469 hsa-mir-1302-8 hsa-mir-1233-2 hsa-mir-641 hsa-mir-200b hsa-mir-1183 hsa-mir-2861 hsa-mir-454 hsa-mir-1471 hsa-mir-548d-2
hsa-mir-26a-1 hsa-mir-133a-2 hsa-mir-3196 hsa-mir-34c hsa-mir-335 hsa-mir-941-1 hsa-mir-1305 hsa-mir-190a hsa-mir-633 hsa-mir-711 hsa-mir-30e hsa-mir-370 hsa-mir-487a hsa-mir-196b hsa-mir-551a hsa-mir-490 hsa-mir-548d-1 hsa-mir-630 hsa-mir-22 hsa-mir-1266 hsa-mir-21 hsa-mir-190b hsa-mir-515-2 hsa-mir-658 hsa-mir-583
hsa-mir-132 hsa-mir-124-3 hsa-mir-627 hsa-mir-498 hsa-mir-616 hsa-mir-544a hsa-mir-32 hsa-mir-525 hsa-mir-550b-1 hsa-mir-33a hsa-mir-155 hsa-mir-107 hsa-mir-520d hsa-mir-328 hsa-mir-942 hsa-mir-7-2 hsa-mir-135a-1 hsa-mir-668 hsa-mir-514a-3 hsa-mir-93 hsa-mir-296 hsa-mir-615 hsa-mir-30b hsa-mir-1179 hsa-mir-378h
hsa-mir-125a hsa-mir-1287 hsa-mir-1285-1 hsa-mir-1293 hsa-mir-224 hsa-mir-363 hsa-mir-410 hsa-mir-1180 hsa-mir-153-2 hsa-mir-421 hsa-let-7e hsa-mir-198 hsa-mir-663a hsa-mir-153-1 hsa-mir-505 hsa-mir-1273c hsa-mir-138-2 hsa-mir-518a-2 hsa-mir-375 hsa-mir-561 hsa-mir-329-1 hsa-mir-526a-1 hsa-mir-1303 hsa-mir-647 hsa-mir-16-1
hsa-mir-1323 hsa-mir-181a-1 hsa-mir-1286 hsa-mir-199a-1 hsa-mir-636 hsa-mir-550a-2 hsa-mir-629 hsa-mir-550a-3 hsa-mir-338 hsa-mir-181b-2 hsa-mir-548a-1 hsa-mir-145 hsa-mir-19b-2 hsa-mir-527 hsa-mir-337 hsa-mir-548a-3 hsa-mir-766 hsa-mir-922 hsa-mir-223 hsa-mir-519e hsa-mir-103b-2 hsa-mir-432 hsa-let-7a-2 hsa-mir-518b hsa-mir-3130-2
hsa-mir-557 hsa-mir-3163 hsa-mir-10a hsa-mir-193a hsa-mir-3179-1 hsa-mir-520e hsa-mir-595 hsa-mir-19a hsa-mir-1-2 hsa-mir-184 hsa-mir-608 hsa-mir-605 hsa-mir-96 hsa-mir-484 hsa-mir-485 hsa-mir-323a hsa-mir-1256 hsa-mir-183 hsa-mir-564 hsa-mir-371a hsa-let-7d
